Organism: Homo sapiens
Source: Harmonizome dataset BioGPS Cell Line Gene Expression Profiles
Set type: cell line
Association: gene-cell line associations by differential expression of gene across cell lines
Measurement: gene expression by microarray

High expression (1015):
CFH, KRTAP2-4, KRT36, REG1A, INSL4, GCHFR, RIBC2, LYPD3, MYO15B, RHBDL1, PTDSS2, MUC16, CDHR5, ULK1, KRT5, GABRE, PLA2G4A, PIK3C2B, CGA, MSLN, LRRC31, C4BPA, GUCA2B, HYMAI, RYR2,
SH3GL2, NUDT13, PON1, EPS8L3, SPINK5, CARD14, PLEKHG3, COL7A1, SLPI, SCRT1, PDE1A, FAM186A, RBM4B, MUC3B, ICE1, NPEPL1, CDK10, INTS7, HS3ST3B1, CFD, ZBTB20, TTYH1, ANKRD49, AANAT, CELF1,
MZF1, BLOC1S1, TMEM106C, CRTC3, GUSB, NUDT7, GSTM1, MXD3, DROSHA, KLHDC2, IL36G, RABL6, NAP1L4, CSTF2T, VWF, CDK5RAP3, RAB40B, RPL37, NAA80, GOLPH3, FPGS, ONECUT1, ZBTB35, MTARC1, FAM193B,
TAF1D, EFNA1, MEPCE, LRFN4, NSUN5P2, NEMF, TRAF2, BRD9, HMGN3, WDR44, ALMS1, VPS13A, TENT4A, FNBP4, NIPBL, MAML1, EXOC3, LAMA5, GOLGB1, RPS9, FOLR1, ANAPC2, SLC8B1, KHDC4, PFDN5,
INSL6, C3, OR2F2, LOC51145, CHST5, ENO3, LAMB3, NRDE2, PLLP, AQP3, RPRM, KCNJ12, COL5A3, C4BPB, MST1L, SELENBP1, OLFML2A, ABCA2, MYL1, COL15A1, TRIM45, CPB1, OLFM1, TNNT3, NRTN,
COBL, INHBB, NR1H3, SIX2, USH1C, LCAT, SEMA3B, TMPRSS3, KCNQ1, HOXC11, ABCD2, ACP2, VWA5A, SLC22A2, PPP1R2C, LMAN1L, ATP8B4, TBC1D12, BAG1, NDUFB11, CUL9, MED22, WDR13, MSL1, USP47,
SNF8, PHF8, KRT17, PHKA2, GOLGA8B, FN3KRP, SSR4, GSTM2, CCDC82, MED17, ZWINT, SEC16A, USP53, KNTC1, CASP9, COQ4, GH2, GUSBP3, PHF21A, BRPF1, CREBZF, SUB1, E2F1, ARMCX6, CPS1,
DDX50, DDX41, CBX8, REV1, SNRNP200, BRD3, OFD1, BTBD3, ZNF208, NSUN5P1, ZFC3H1, PAIP1, SCCPDH, ZBTB1, TOE1, TAC3, GPR157, SMARCC2, TMEM258, LPCAT1, ADO, USP34, RACK1, TOB1, MED31,
ZBED8, CTH, RHOBTB1, RBMY2FP, ADCY6, VGLL4, DOK4, OR6A2, MUC1, TRIM29, GPR45, ASB9, PIERCE1, PI3, FZD10, ADARB1, STAT5A, MECOM, CSAD, AMACR, EPPK1, CPLANE1, PDE8B, PRSS21, KRTAP4-7,
ENTREP1, TMEM63A, ALOX15, RYR1, DEFB1, ZIC3, IL17RB, OPLAH, PCK1, CLUHP3, RDH5, MADCAM1, MYCL, INAVA, MAFK, GABRP, MUC13, CD55, ANKLE2, GREB1L, NUP214, GPR22, DUX4L8, SNRK, SETD1B,
EDF1, TRAF5, TDRD1, SEC24C, ASPM, ZBED5, PDGFA, C14orf93, PMF1, KCNB2, HOXC10, TBL1Y, SCAP, KCTD7, KCNMB3, NDUFS6, RWDD3, UXT, FBXW2, SMR3A, TOX3, ARFIP2, NPR1, MUS81, ME3,
BTBD18, TSKU, PCSK2, FIBP, ENGASE, NSUN5, PTGS2, FASTKD3, CIZ1, PPP4R3B, HSD17B10, RPS24, GPAA1, TESC, PLXNB1, LCOR, MNT, CDKN1C, ZNF137P, C8orf33, CCDC51, TAOK2, MICALL2, USP36, INTS3,
PRRC2B, ARFGAP2, IGLV6-57, SREK1, AFM, HDAC6, RPL35, DOLPP1, BRD8, ATP1B3, OGFR, NOTCH1, S1PR5, BDH2, FCGRT, PC, AVPI1, RBBP6, IFRD2, PLCL2, GMEB2, SIK1, BMP6, NRXN1, ZFP36L2,
NUP85, CLASRP, WDR6, AP4M1, RXRA, DTX4, KCNJ5, TMEM94, ASS1, SH3PXD2A, RASL10A, CETN1, CTSF, RPRD2, PELP1, PPP1R26, COL9A3, REG1B, ZSCAN9, ZNF692, ERBB3, KLHL3, KRT6B, BAHCC1, APBB3,
WFDC1, CCL22, INSR, MST1, AQP1, RBP4, RASSF1, GOLGA2P5, CA9, CYP2U1, PLCH2, HYAL1, TM4SF5, GPR52, SLC16A5, BDKRB2, SLC2A8, CIDEB, CDHR2, MKS1, CD83, SLC2A4, TAF4, TARBP1, TRIM15,
MTARC2, IPO9, RPL10, NACA, MUC3A, HNRNPA1, LOC100130331, EEF1AKMT2, PILRB, RNF5, RAD1, NME8, LOC100127972, DLG4, TRAPPC2, LUC7L3, KCNJ10, DCAF8, GOLGA8A, EBP, SLC7A5, SCARA3, STXBP5L, FCGR3B, RAPGEF4,
ATP5MC2, FAN1, RPL7A, ADIPOQ, TRMO, GDF10, PIEZO1, TAF6, ALDH5A1, DLGAP2, PLP2, PAX4, POLD3, BIK, IFNB1, DECR2, SLC25A16, GNRH1, ERCC5, FGF7, PARG, RHOT2, MBD4, NSA2, CSTPP1,
RABGAP1, MAPK1IP1L, SLC28A2, CCDC22, FOXO1, EPM2AIP1, TACC2, RANBP6, VCPKMT, ZNF512B, SLC12A1, TIMELESS, RPS29, MTHFD1, CLK4, PLAGL1, FAM13A, TMEM267, ODAM, MAP2K6, INPP5E, ZNF672, PIGA, OSBPL7, MGST3,
GALNT11, CASKIN2, CEP57, FANCA, RPL26L1, CAMK2G, NT5C, PPT2, WDR70, EHBP1L1, ACADS, PRDM9, RPL22, OR7A5, KLF8, SLC26A6, LOC155060, CEBPA, RASIP1, SPON2, PTK6, ADAMTSL4, HGD, ARHGEF4, UPK3B,
CBLN1, PROP1, GRM7, TAOK1, TRA2A, TBC1D10B, PSTPIP1, SRSF7, POLD2, ANKH, MEOX1, SNAPC4, PPFIA4, PDE4C, UFC1, SMR3B, ARAF, GZMB, SYNE2, GNG13, ASIP, CNNM3, SLC2A4RG, GNAS, DUOX2,
RIT2, MYLK3, CIB1, ZNF451, OR2B2, BBLN, WNT10B, RET, ETAA1, RGS2, DGCR8, POLE, OR7A17, DDX46, WDR45, LY6H, ZRSR2, HLX, ARHGEF38, IRAK3, HDAC11, IMPA2, MPP3, SLC14A2, GJB4,
KAT5, CDR2L, KBTBD4, ZNF813, CPSF7, SLC52A1, SEZ6L2, TTC33, ZNF623, DSN1, VAV2, KCNE2, ATP13A1, UBQLN2, PPDPF, ZBTB14, INF2, TROAP, MAP3K11, NPDC1, LOC100507397, TKTL1, SUV39H1, FEN1, TNS1,
TEAD3, MAN2A2, CCN5, NECAB3, SORCS3, FZD4, OR7E19P, ADAMTS20, SETD2, PCLAF, CLCA4, NNT, HMGN5, FOXE1, CA10, IL15, IKZF3, NPFFR1, H2BC15, IL12A, S100P, SLC7A7, DCN, HTR1B, ADAM5,
SLC27A3, FUT3, BEGAIN, ARSL, GRIA2, TRIM36, TSPAN8, CELSR3, RCE1, SMCO4, ZFP37, GPRIN2, RANBP17, EFNA3, DNA2, ZFHX3, GON4L, ZNF638, KRT85, NACA4P, HACL2, SNHG3, KCNK15, MGA, SYCP1,
TNFAIP2, ARFGAP1, PCBP2, HR, MAK, SPACA1, POGZ, NR4A1, EFCC1, EMD, ABHD18, ZNF232, RBM10, PDHA2, CAPN6, RECQL4, SMC1A, PIGT, DDX11, RPS27A, KCNJ1, FOXF2, ARMCX3, RREB1, CASR,
PMCH, NELFB, TRIM52, SDHAP1, ELP6, OBSCN, DPH5, PPBP, PACSIN3, ULK4, GLCE, CYP3A4, CLK2, AKAP8, POLRMT, VPS28, MRPS27, HOXC6, OSBPL10, EMP2, HOXC13, DPM2, HOXB5, LINC00260, CLTB,
ANP32A-IT1, IMP3, CCL8, FBXO11, HCG26, KLHL25, TMEM35A, C2CD5, CRISP2, MIP, CERNA1, NXF1, ROBO1, TMC5, FADS1, P4HA1, POLD1, IDH3G, LTB4R, GSTA3, FTSJ1, CACNB2, TTN, RETREG1, CHD2,
CNTLN, SLCO3A1, EIF3M, BMP2, ALLC, CCNO, FGR, DLX4, WHRN, CFHR2, IGFBP1, ZNF3, FGD2, OLFML1, ADAMDEC1, NOTCH2NLA, ADH6, MATCAP2, PDHA1, FAM182B, CFB, IL12B, VNN3P, TTF1, ROR2,
PRKAG1, LTBP4, DTL, C1orf35, ATF1, C1orf115, S100A4, RALGPS2, PKP1, MCTP2, PDCD6, ZNF7, BASP1, ENOSF1, CDC7, SLC35A3, USP21, SPATA20, MTG1, TBX1, NECAB2, YTHDF1, TENT5A, SIRT1, NIPSNAP3B,
RBM6, UNG, NOP53, IFI30, OXCT1, ZNF432, PMCHL1, RABEPK, CAST, TMEM164, ELAC1, TCEAL1, SLC30A1, ATG2A, UCKL1, GRIN2A, PNLIP, PRDX4, TAPBP, MRPS11, BAZ2B, OVGP1, PPOX, GPX1, LRRC37A3,
CMKLR1, DKFZP434C153, SETD5, SETD1A, TTBK2, IGFLR1, SLC6A4, PTP4A1, PDE4D, IL2RA, TBCD, IFNA8, JRK, FABP3, MRPL17, FOXC2, TREX1, RBM15, SLC41A3, CEP41, GSTCD, NDUFS3, POLA1, GOLGA8H, SLC27A6,
SETD6, OPCML, RHOB, NDE1, RNF44, CCDC93, KLHDC8A, SREK1IP1, ZNF510, SLC66A3, TRDV3, PPARGC1A, ARGLU1, TFR2, HSD17B8, ZIC4, PGAP2, CER1, NCOR2, CUX1, VPS45, KCNJ15, NOD1, GABBR1, PLAC1,
MAOB, LINC00312, DIS3, GAL3ST1, KRT14, LPAR2, NR4A2, ACTA1, SH2D2A, ZNF329, LMTK1, SLC5A12, DUSP8, PITPNC1, GFUS, TCFL5, CDADC1, ZNF764, SCNN1D, PDCD4, FBLN5, PGC, PRKCI, TRIM3, MTMR10,
RUSC1, SCN3B, MMRN2, ZNF493, CNPY2, MISP, CHST2, PCDHGA8, NFIX, RBM39, FANCC, ERGIC3, MAPKAPK5-AS1, FN3K, ATP5PD, NQO2, FBXO9, THBS4, TSC1, GID8, IFNA10, FUBP1, XPA, PRDM1, MPO,
PON2, CD46, CASP5, ACTC1, FANCL, LGR4, NUP160, GOLGA1, MPIG6B, CASC3, MCM2, COX5B, TAFAZZIN, ABCA6, MKNK1, ABCA7, FRAT2, RNF220, MADD, ITPR1, UNC50, TSC22D1, PIP, C1QL1, JRKL,
LOC100506469, MTRR, PRG4, HMHB1, BTAF1, FMOD, IRS4, PPEF1, ACACB, DNAJC9, APLNR, ZNF669, DNMT3L, MRGBP, USH2A, GIPR, INPPL1, OLFM4, CLDN17, RORC, ERMAP, ZAP70, IP6K2, CC2D1A, TAS2R16,
HRH3, MAP3K4, POU1F1, PARP16, CSGALNACT1, CCS, KRT6A, ALDH9A1, POLR2A, ZDHHC6, IPCEF1, SYCE1L, SLC25A28, ARL6IP4, PITPNM3, ZNF257, FGF22, BPNT1, TYMS, FBXW12, SPSB3, RNASEH2A, ACSL6, PYHIN1, EXO1,
HLA-DRB6, CFI, SERPINB5, DENND1A, XK, NPR3, ELMO3, PAK3, VASH2, MARK1, KIR2DS1, IMPG1, LAMC3, HNRNPM, MARCHF6, NENF, EFNA4, NPTX1, KAT7, C5orf22, MOGAT2, TRMT13, ENTPD2, PALB2, GIT1,
SLCO1A2, GCC2, DBF4B, SAV1, TRAPPC14, CDSN, XCR1, FLJ21369, ARPC5L, RBPJL, NUBP2, TAF1C, PAQR4, POLE2, PPP1R3A, PEMT, MNS1, KLF4, CD2, DDR1-DT, TCF25, SOWAHC, EDN2, COPS6, KAT2A,
STATH, CA5B, LRPAP1, RPL36AL, GRIP1, DDX17, MRE11, RPL13, NCOA4, SCUBE3, ARID4B, PPP1R12B, CLTC, NDUFB8, HAUS2, DHRS1, TEK, SDHA, NEB, SPATA6L, RPL37A, STOM, DYM, HGSNAT, HMG20B,
RTL10, FTSJ3, HCRTR2, LETMD1, SAP130, IFNA14, SCRIB, CEP152, MARCHF8, ADRM1, GRM5, SCAI, FRS3, S100PBP, ST3GAL4

Low expression (885):
COPS8, MRPL44, AGFG1, GNB1, TRIP12, CAB39, G3BP2, PPP1R7, MARS1, HSPA4, TMEM230, DGUOK, SF3B1, MAPRE1, PLPBP, EXOC5, DERL1, SEPTIN2, UBE2J1, NDUFA10, RIDA, RIPK1, GPX5, CSNK2A1, RMDN1,
HOMER1, ATP13A3, DCPH1, PLEKHB2, CUL3, ZC3H15, HDLBP, GART, CDR2, API5, SGTA, FUT8, KCTD5, GLUD2, PDE6D, GRPEL1, PPP1R2, RALBP1, GIT2, GPN2, EHD4, KLF6, AVEN, RIMS3, KIF26B,
SCYL2, M6PR, UCN, STIP1, PAPOLA, ACTR2, UBE2K, ENOPH1, CXCR5, STYXL1, COMT, GYG1, DCTN5, THAP4, PSMD8, KCNQ1DN, MFGE8, VPS33A, ARPC2, TULP4, ANKRD27, GTF3C3, MOB4, RNGTT, PRKAB1,
LYRM9, ATP6V1E1, RAB28, GABPA, BPNT2, ELOC, PSMD1, YWHAZ, KPNA1, S100A9, USO1, DHX9, RPE, NHEJ1, CAP1, CLIC4, DOC2B, NXPH3, ABI1, SDF2, CBX2, HAO2, RMC1, DUSP14, TMEM50B,
NGB, B3GNT2, YEATS2, HADHA, TBCB, ERCC8, RPS6KA3, KEAP1, RNF146, NRL, IL17RA, WRNIP1, H2BC9, LCT, LYPLA1, LMAN1, MTX2, EHMT1, TOLLIP, PAX1, RUNX2, GRIK4, SENP2, AZIN1, WDR1,
RFX2, KRCC1, ASNS, BCL2L10, SCAMP1, IQSEC3, CDH15, FOSB, TMEM70, ACVR1, RAB5C, CDV3, EML4, ORC4, PKDREJ, KIN, ZNF343, R3HCC1L, PARL, WSCD2, LIMS1, C22orf31, PAK2, TSLIG3A, EDA2R,
TMEM38B, UBE2A, RBM28, HEYL, LOC100131532, PSME3, CDS2, IHH, APBA1, CSF2, BCL2L13, SNX3, ILKAP, ME2, MAP2, VNN2, ARHGAP12, GALNT14, WARS1, MAP1LC3B, SNX17, ZNF778, PENK, MYBPC3, TRAM1,
MOB1A, KLHL11, PLA1A, GMEB1, OTUB2, MAGED1, NPY6RP, USP10, HBS1L, FAM153A, ELOVL6, EIF4E, UGCG, CTSE, USP25, EIF4E2, GRIN2D, RAC3, TMEM50A, ADAMTS2, MAPK1, PSMD13, RCVRN, RIOX2, CAMK2B,
PSMC4, LRRC36, CYP20A1, KSR1, ZMYND11, UBE2W, CMAS, GDPD3, CCR10, COTL1, MAP3K2, ANKRD11, STK25, ATP6V1C1, ACLY, AASDHPPT, RUVBL1, MAPK14, MYL7, CUL1, A4GALT, RSU1, SUPT3H, PEX14, DCTN4,
ARFGEF1, MRPL35, NGF, EPRS1, WFS1, PTPRCAP, CCDC170, NCBP2, SAMD4B, CD164, EFCAB6, XPNPEP3, MORN1, IDI2-AS1, SLC9D1, FCHO1, LIMA1, GNB3, CREB1, SSB, EMC2, TREM1, ZFYVE21, PARP11, GYS1,
TSNAXIP1, MALL, RMND1, USP46, SH2D3C, GFPT1, TCL1B, IRGC, SUMO1, PSMD14, SEPTIN11, DTYMK, STAM2, NMD3, TIGAR, GDAP2, TAB2, TMSB15A, BICD2, GLG1, RASAL1, KCND1, MRPS12, AHCYL2, SSTR3,
HHLA1, SPTLC2, CYP17A1, IRX4, DDOST, MEPE, GGT5, ARMC1, LILRB1, SIX1, NRIP2, KIF25, SRP54, WDTC1, MTNAP1, FRS2, SLC6A7, PFKFB1, GUCY1A1, TPSG1, SEMA6D, ARHGEF15, KCNC2, PNMA3, MYBPH,
VPS26C, HJURP, MARCHF7, HACD3, KCTD17, PLA2G2A, CSNK1A1, RABAC1, CLSTN3, PRPF18, H3C11, BFAR, NMUR1, TSPO2, XPO6, SLC25A32, RFPL2, SMO, MYOM2, ODF2, GRID2, ROCK1, SIRAL2, TRAK2, APOBR,
TSHZ2, CRYGC, FNDC3B, ATF2, CHST8, EIF2S2, TRPC2, PRM1, TCL1A, MPC2, DPYSL4, USP16, SCAMP2, COL9A1, CFAP74, SCGB2A2, NEU1, PDE6A, KCNA1, CHP2, GJA9, RAP1GDS1, MYOG, SLC4A1AP, PTPN7,
C8A, GPR4, COL19A1, GFOD2, OTUB1, SNCB, CD180, OAZ1, NPC1L1, ZNF215, PIGR, GOLT1B, PCDHB6, OSTM1, GNA15, CTDP1, SLC13A4, PRY, POLDIP3, CST8, AMOT, OR7E47P, HS6ST1, REC8, HTR5A,
PNO1, FAM163A, PTPRJ, DNAJB6, LST1, C6orf120, PAX5, SOCS7, NKX2-5, ACSL1, KCNJ14, YIPF5, DCXR, SENP5, RNF139, TBL1XR1, NXF3, FAM107A, ARSF, TRIM46, PRNP, H2BC6, FOLH1B, NCK2, RAMP2,
LY6G6C, SEC14L1, LYRM2, NEU2, ALOX12P2, SPTB, DHRS2, P3H3, YWHAH, ENO1, MPV17, AARS1, CHRNE, NAA15, LYRM1, FOLR2, HEBP2, TRIL, KIDINS220, MASP2, CD38, TMED5, MPHOSPH6, CD27, MPZL1,
THAP3, ACOX1, KDM8, LEFTY1, LRRFIP1, FUT2, AGPS, CPD, CARD8, PLA2G3, CCKAR, FASTKD2, GAPDHS, FXR1, RRAS2, MPP2, SPRED2, TRIM23, DLG1, CERS6, BAD, TOP1, CSNK1G3, AP3D1, DNM1L,
GPER1, LHX1, RPRD1A, DRICH1, PCDHA5, CCNH, SNAP29, IL12RB1, PLVAP, MC3R, NBR2, GLTP, CCKBR, HOXA3, PSAT1, DTNB, WASHC4, ERCC4, TOP3B, RASL11B, IL9R, MED28, TOX4, RSPH6A, TAS2R13,
LSM1, GPR32, NCR2, SUSD4, ZNF574, OAZ2, HBZ, GIGYF2, NRBP1, UBXN4, NR1D2, KPNA3, PLCB2, CITED1, CGGBP1, APOA1, FKBP1A, GPR173, CHRNB4, CDH13, DEFB4A, COLEC11, LIAS, PLA2G15, VAMP3,
MRNIP, PPCDC, KCNC4, STIMATE, MKLN1, MRPS33, IARS1, BATF, RLBP1, ACOX3, SEC14L5, G6PC2, RAP1GAP, RAB40C, NTN1, KCNQ3, LCN1, LOXL3, ADAP1, SH3BGRL3, HSPA1L, ZFYVE9, SYTL2, GZMM, NKX3-1,
ARIH1, CRHR2, ADAM17, NOS3, RIN3, GEMIN8, DCSTAMP, LYL1, LDAF1, SCFD1, EIF4G1, RENBP, PROZ, SHB, THAP1, KLHL12, MAP3K7, DYNC1I2, CPNE3, GRIP2, SPAG11A, OXCT2, ZBTB7B, GPT, ZNF821,
GCNT3, PRKN, IGF2R, NSUN3, PPM1E, SPECC1L, MFNG, VCX2, HMGCL, DYNC1LI1, OTUD7B, LOC440792, ITPKA, SPAG9, MFN1, IGSF1, DPEP3, PLA2G10, AIPL1, PAX7, VAV1, CHAT, LAMA1, NCF1C, FRMD8,
TSSC4, PDZD8, FANCF, RNH1, IGLJ3, MOB3B, PRMT1, RNF10, ZNHIT2, CCDC87, RBBP9, ZMYND8, ABCG4, GPD1, HIVEP3, TMPRSS6, BICDL1, FZD9, SMAD9, SCRG1, CDC5L, LYST, LRP2, TWSG1, SEC24B,
GPR21, SNAP23, SIGLEC9, RCAN2, GDAP1L1, MMP17, RAB3GAP1, OR51E2, LOC145678, TLX3, NXF2, ARHGAP24, TRBC1, C1orf159, GRK2, PDCD5, ADAM10, GUCY2C, PGBD5, PUS7L, SEL1L, PRDM11, GRHPR, PLPPR1, SERPINA5,
TIPARP, CTNNA2, HSF2BP, LOC100130741, CLIP4, SYNDIG1, VPREB1, BCLAF1, NR1I3, CDC50A, EBAG9, ATP13A2, CHST4, ASAP1, C14orf132, ATP6V1D, FTCD, SLC39A6, AKT2, GRM2, MYL5, LIM2, SLC4A7, ADRA2A, HAAO,
TAS2R10, CD34, GDE1, CHMP6, LAMP1, MRAS, ADAM23, MFF, RETN, ATF7IP, LILRA5, SLCO2A1, CHRNB1, UBC, NDUFB5, CTSW, GDAP1, MAP2K4, MAGEC3, PGM3, APH1B, PF4, DCTD, FRAS1, GP9,
PLEKHF1, ATP1A1, SLAMF1, SDHB, FAM171A1, LTK, RASSF4, EFR3A, RASGRF1, KRT3, PARM1, ESF1, NTAQ1, SCN5A, KIF5B, UBOX5, PARD3, AGRP, STK39, CWF19L1, TBX19, CFAP45, TPM3, GZMA, SLN,
GDF11, CYB5R4, G3BP1, TUBGCP4, IRF9, SLC66A1, PEX2, UTP3, VRK3, NAPG, DNAJC10, TAF12, CCIN, ARF1, DRD2, SRSF10, B3GAT1, STK11, TTPAL, YPEL1, FER, BOK, LACTB2, NECAP1, SEC23B,
SPTBN1, GFRA3, CRELD1, TNS4, TEX10, NDUFS1, COQ10B, CSF1R, PAQR3, B4GALNT1, FAIM2, LENEP, PPFIA1, ADAM30, TRIM17, OSBP2, AQP2, REXO2, LHFPL2, STK17B, DPY19L4, ADCYAP1R1, RER1, AKIRIN1, USP18,
CXCL10, RAB1A, ORC3, PTPN11, ATPAF2, CTSC, SLC39A9, ITGB5, IGF2BP2, PINK1, EMC9, DENND2D, CHCHD3, HRH2, CDX1, LRRC23, ASCL3, DNASE1L2, ATOX1, SLC7A11, TNFRSF11A, GLS, GLUD1, EXOC7, KCNIP2,
MBNL1, GDPD2, TMED2, ROBO4, STARD13, ADGRG3, STOML2, KMT5A, OPA1, ST7L, GLI3, RYK, SP1, CHIA, ITGAX, STEAP1, RNF14, YWHAH-AS1, FEZ2, TNFSF14, VTN, CORO1A, GPR19, NSG2, SCN1B,
BMP15, PLAAT4, PPP5C, CDK8, RUNX1-IT1, SH2B3, CALU, SH3GLB1, PCMT1, CIDEA, CR2, ZNF671, RNF115, POLR2J2, CAMK1G, TCEA1, MRM1, ITGA2, S1PR4, RAX, TMEM33, CD79A, RAP1A, SYT2, EIF2B5,
CLEC16A, ABR, CCR5, CELA3B, PADI2, LY6D, PECR, MAP4K1, HSP90B1, NLRP3, S100A5, CSNK1D, AMBP, PRKRA, EDC3, KANSL3, GRK3, ELP3, RFPL3, MKKS, KPNA4, TMEM123, ZNF280B, PI4KA, CCR4,
POLR2E, ASAP2, MALT1, HADHB, BCAT1, PRKG2, GATD3, FOXA2, NDUFV2, ATP6V1B2, FCER1G, YIF1B, ENTPD1, PTCH2, SLC35F6, PML, OR2B6, EFR3B, MLH3, CUZD1, FAM216A, WASHC5, CD300C, AGXT, YWHAQ,
COXFA4L2, BRAF, ALX4, SLC25A40, CRYM, CDC42EP3, IL15RA, PDK4, CPLANE2, RAB2A

Gene set: ACC3
